# coenzyme A biosynthetic process

Organism: Nakaseomyces glabratus CBS 138
Source: Gene Ontology annotations
Aspect: biological process
Evidence codes: IEA electronic annotation

The chemical reactions and pathways resulting in the formation of coenzyme A, 3'-phosphoadenosine-(5')diphospho(4')pantatheine, an acyl carrier in many acylation and acyl-transfer reactions in which the intermediate is a thiol ester.

Genes annotated directly (1):
- CAGL0M06721g: acts upstream of or within, IEA

Identifier: GO:0015937
Synonyms: CoA biosynthesis; coenzyme A anabolism; coenzyme A biosynthesis; coenzyme A formation; coenzyme A synthesis
Parent terms: is a coenzyme A metabolic process; is a sulfur compound biosynthetic process; is a purine-containing compound biosynthetic process; is a nucleoside phosphate biosynthetic process
